Organism: Homo sapiens
Source: ChIP-Atlas target genes
Method: ChIP-seq peaks within 1 kb of the transcription start site, averaged over public experiments; at most 1,000 genes are listed

Genes ranked by mean peak score (1000):
TAF5, TANK, RPLP1, DOHH, ANP32E, LRP6, ZNF398, FAM53C, CDC25C, ZNF425, EIF4A3, TPGS1, MCU, KDM2A, TBX6, H4C11, DDX5, RPS3, PCK2, NRL, AHCTF1, MAP1LC3B, H4C12, ZSWIM6, UBL7,
MNAT1, CSRNP2, TSC1, PLAG1, CHCHD7, NELFA, HSP90AB1, PCIF1, FUS, RPS26, PBLD, HNRNPH3, OGA, TXNDC15, TM9SF4, CYCS, ZNF148, BZW2, TAB1, ATP5MF-PTCD1, ATP5MF, RPS15, MRPS10, FBXO21, ARL6IP1,
EIF2D, PSMD8, MRTO4, EMC1, TMEM259, PUM1, MYH7B, GSS, CNNM2, GFI1B, PSMD3, FBXO31, POLR2C, NME1-NME2, NME1, DERL1, RPL6, ID2, RANBP3, NMT1, DCAKD, FOS, TOB1, RPL31, NOB1,
TSNAXIP1, RANBP10, RALBP1, CTNNB1, COMMD1, MRPL39, GPN1, CCDC121, NSFL1C, ZSCAN32, ZNF174, TIMM22, DDX47, HEATR6, PTDSS1, MTERF3, GTF2B, BTG1, HBS1L, ANKMY2, GOSR1, PTCD3, POLR1A, TNFSF9, RPS24,
ATAD2, COPZ1, RPL17-C18orf32, RPL17, NOCT, SELENOT, PCNA, PSMD12, ZW10, SELENOW, SLC3A2, EEF1AKMT2, MRPL42, CRY2, GDAP1, MAT2A, NRDC, H3-3B, GADD45B, MRPL1, ATP5F1B, RPLP0, NDUFB1, CPSF2, MKS1,
FDXR, HMGCL, RETSAT, PRMT5, RPL38, MRPS24, CYB5B, USP21, INTS2, ACTR8, RPL11, SCFD1, PKM, RPS6, ERN1, EIF4A2, SRSF7, SLC30A6, LSR, TSPAN10, NPLOC4, IVD, MOCS3, DPM1, CEP20,
ZBTB4, RPS7, POLR2A, HEATR5A, UBB, DNM1L, ATP5MC3, MRPL58, RPL5, TUBB4B, PLEKHM3, PMAIP1, NXF1, KRABD5, RPL36, PPP1R8, MRPL10, LRRC46, POLR3D, ACSL3, METTL2A, ATF4, MTF2, HEXIM2, RPL37A,
NABP1, CLEC16A, EEF1G, FBXW4, ZMYND11, JPT1, TMEM242, RPL10A, DGAT1, OSCAR, NDUFA3, INO80D, ELF3, CBX4, ARL4A, PNN, IFRD2, CALM1, PLK2, CALM2, ZC3H6, RPL22L1, HSD17B12, MRS2, TM2D1,
HSF1, BOP1, NFU1, SART1, GDF15, EEF1AKMT4-ECE2, EEF1AKMT4, ALG3, POLR2J3, MRPL19, LGALS3BP, BRIX1, TUBGCP3, TST, NFKBIZ, MPST, ZNF554, MICU2, NBPF1, PRDX1, FAM204A, SRSF1, DCAF8, H2AX, BIRC5,
FAM43A, ALG1, ATP6V1B2, MMADHC, ZSWIM7, TTC19, NDUFA12, ASH1L, INTS8, TMEM131, TRUB1, RPL8, CCDC43, STYXL1, FKBP5, AARS2, PRRC2A, PRKAR1B, STK17B, NDUFS2, MRPS7, GGA3, COQ9, CIAPIN1, P4HA1,
ZFAND5, SLC38A9, EEF2, UCKL1, RPS10-NUDT3, RPS10, RPL24, EIF3A, AAR2, UTP11, MPI, KRR1, RPTOR, POFUT1, PLAGL2, RPS14, PFDN2, NIT1, EIF1, SLC16A3, PA2G4, AFF1, USP40, LIN9, TUBB2A,
RELB, POR, APLP2, ZNF195, FGFR1, IPO9, ZNFX1, SF3B3, COG4, ZSWIM1, NHERF1, RGS2, NUFIP2, ABRAXAS2, XPO5, POLH, SRSF2, MFSD11, BABAM1, SKIC2, POLG, NELFE, MKNK2, USP42, TRIP4,
RPS19, CCDC137, ITPR1, ANKRD13A, MICOS13, HSD11B1L, EXOSC2, CALR, TMEM41A, MED4, FOXJ3, CDC27, NOL11, ACIN1, ZSCAN22, NFKBIA, KPNB1, OAZ1, NSRP1, DDX39B, UPF1, TAF6, CNPY4, HAPSTR1, TIMM50,
UBC, JUNB, TJAP1, TRA2B, TARS3, TZMP1, RPS15A, GTF3C3, TRAPPC2L, GALNS, DYNLL1, TASP1, PIGU, TFRC, RPL13, NDUFB8, RPL28, NUCLEOLIN, ATP5MC2, C8orf76, DNAJA3, SAP18, RPL18A, NR1H3, ACP2,
FEM1A, BAIAP2, GTF3C5, TMSB10, PSMA2, MRPL32, ASNSD1, ASDURF, VAMP1, RPL29, FER, SDC4, EIF3D, TOPORS, PPIB, MRPL45, MESD, CARD8, SF3A3, NUP188, DOLK, GSPT1, PFDN4, TARBP2, C14orf119,
SLC37A3, MPDU1, LOC100996842, C8orf33, RPS8, UBE3B, RAB22A, MIA3, C21orf91, ATG4D, TTC13, TRIM25, MRPL48, DBT, ZNF451, INTS5, COPS5, TMEM94, TBL2, KANSL2, CCDC134, MTMR2, LRCH3, SOX6, C11orf58,
COTL1, TEFM, RAD54L2, PRDX2, FASN, SIL1, AHCY, SLC1A5, RPL19, FIS1, UROS, EIF5B, BCCIP, LRPAP1, RPS3A, MRPS18B, SNRPB, TRIT1, MYLIP, FAM227B, DTWD1, CLIC4, AGPAT4, ZSWIM3, ACOT8,
SF3B5, H4C15, H4C14, PRRG2, NOSIP, UQCRC1, YWHAG, LATS1, ZNF124, SPTSSA, CDK5RAP1, SDHD, MAP2K3, ZMAT5, UQCR10, TAF15, RBBP9, PSMC3, DDX23, ABCD4, UBE2Z, PTPN1, TUBGCP5, RPL26, HNRNPH1,
ATF3, WASF2, UBAP1, TMEM260, UHMK1, SYNGR4, CRLS1, AGK, UBE2D1, C2orf42, TRAF7, RPSA, KITLG, ANAPC1, COX14, SUFU, RBM25, BTG2, SMARCD2, SLTM, SLX1B, SLX1A, PARL, NDUFAB1, BOLA2B,
TUBB3, GPATCH3, TACO1, MAD2L1BP, PKD1, RNF114, PUF60, METTL17, KHDRBS3, IMPA1, ATP5MC1, SIGMAR1, RPS2, SNRNP35, OXA1L, TRMT11, TANGO6, USE1, SLC71A1, RINT1, GTF2H3, EIF2B1, UBE2L3, RPL27, RPL12,
LRSAM1, PLPP3, NRBF2, NFE2L1, GPHRB, HSPA5, DPY30, C11orf24, DNAJC10, AMMECR1L, TUBD1, RPS6KB1, RBM45, SYMPK, MARCHF6, LRPPRC, C1QBP, STAU1, WDPCP, NKIRAS2, MDH1, DNAJC7, SMN2, SMN1, RALY,
PRPSAP1, SNRNP70, SMG8, ABHD17B, LRRC59, RRN3, NDUFS3, KBTBD4, ZNF621, PRAG1, EIF3C, CSTB, CCNL1, CPOX, RAD23A, CCDC77, ZNG1E, POLR1B, CLTC, VASP, SMG5, SFT2D3, GTF2H5, RPL41, PSMC5,
NOTCH2NLC, FTSJ3, EXT1, ESPN, CNOT4, ARHGAP27, RPP21, MAP2K7, DNPH1, UQCC1, THOC3, MRPL27, EME1, SRP68, NDUFAF1, EIF3CL, ORMDL3, MBNL2, EEF1A1, UBIAD1, UBAP2, SCOC, PEX19, CCNC, PHGDH,
SMIM30, AP3S2, IER5, CCT4, NDUFAF6, MRM3, GLUL, GLOD4, TMEM18, RPS12, RABEP1, RPL35, RNF220, LAMTOR2, ARPC5L, USP10, UQCRB, SP2, TMBIM6, NOM1, LARS2, ABLIM1, RNF6, PNP, FOCAD,
DBR1, RITA1, MED1, IMMP1L, ELP4, DDX54, OXR1, MRPS14, MANBAL, IKZF5, ACADSB, ZBTB37, NOTCH2NLA, XRRA1, SPCS2, IFT70A, DYNLL2, SNX17, PPRC1, KPNA2, EIF2B4, LRRC37A3, SRSF11, MRPL44, LYPLAL1,
ITFG2, ACTR5, TENT5C, CEP97, GPHRA, DESI2, DDX19B, ALKBH3, ACSF3, MTAP, KDM5C, JAGN1, WSB1, TXNDC9, GPATCH4, SELENOI, DDIT4, ADGRF3, ZCCHC3, EMSY, SP6, MATR3, ATP5MJ, USP8, PSIP1,
EIF5, APTX, DCTN4, ZKSCAN1, SOD1, SND1, IFRD1, AP1G1, PRKAA1, TMEM101, HGH1, IFT56, RPL23, MRPL52, KLHL11, TVP23C, TSACC, CCT3, CCT2, TSC22D1, SNAPC3, SEC14L1, DCP1A, TOMM7, SEC31A,
RPS4X, PTAR1, CPPED1, TPST1, SF3B1, RPL13A, YIPF3, VCPKMT, POLR1C, IDH3B, HNRNPM, DCBLD2, ZNF337, TAF12, SMARCAL1, RBSN, PRKAG1, MTHFD2, HIF1AN, CLINT1, RPL3, QSOX2, MRPS28, ABL1, PDSS2,
EIF3B, DNAJC11, CYBA, BOLA2-SMG1P6, SKP2, RBL1, LMBRD2, CEP192, AP3S1, ACTR3B, HSPA9, ENGASE, PRCC, ICE2, ERCC4, WDR75, PFDN5, PCTP, COX10, CDKAL1, TOR1A, NDUFS7, ZBED11, TMED9, FLNB,
ANXA5, NGDN, HTRA2, GRN, ERAL1, CPE, LDHA, TTC27, PARK7, DHDDS, TMTC3, RPS27, PSMB5, CEP290, CD44, C12orf43, RABL6, PDCD11, LFNG, KANSL1, ATP5MK, ATP1B3, ATP13A1, WASHC1, SRSF6,
SMIM12, MYL6, IFI30, GAN, BPGM, TATDN1, NDUFB9, GATB, COA3, CNTD1, APMAP, TECR, MALT1, DNAJB1, TCERG1, PSMD1, PEBP1, IST1, GID4, ATPAF2, VPS25, TIMM44, ELOB, ZNF92, YWHAE,
SEC11C, H2BC17, H2AC17, GALNT10, ZNF397, SPRYD4, KAT6A, JRK, AMACR, UBA52, TTC17, OAT, CUTC, COX15, ZNF800, RPS27L, PSMB6, CCT8, ARPC1A, RPL7, RDH10, PNPLA6, CLYBL, AKIRIN1, TXN2,
PYURF, PIGY, NANS, HERC3, CALCOCO2, AGO3, SBNO2, ZNF546, TIPARP, SUB1, TGDS, MED24, ACER3, ZBTB49, UFC1, LYAR, TTPAL, SP110, KIAA1958, CCDC88A, PTPDC1, HM13, ETAA1, CEP68, UGGT1,
RBM22, ARGLU1, SDF4, RNF40, RMND5B, RAD23B, MRPL3, CFAP119, B3GALT6, ATOX1, NUP160, NCOA6, C9orf85, VCL, HDAC1, GANAB, WDR11, NOP14, MANF, FARSA, CDC6, AMD1, MED28, CCS, CCDC87,
TNK1, SLC25A21, RNF121, LOC100133315, CCT7, ALDH7A1, NDUFV3, CTR9, ZNF518A, PPP1CC, DNAJC3, DNAJC25-GNG10, DNAJC25, DCPS, CPSF1, INTS6, GINS4, FEM1C, EXOC6B, C5orf24, APBA3, DHRS4, SLC39A4, SFXN1, NOTCH2,
GLO1, DMKN, TRIB1, RPS16, RPL18, FASTKD2, CCDC59, BBS1, ACTN4, SERPINB9, NPM1, MOB4, EDF1, SFR1, PPP5D1P, POLB, GRPEL2, CALM3, STX6, SMDT1, TWNK, MRPL43, COX5B, CHUK, TMEM217,
TBC1D22B, RCC1L, NUP133, MRPS11, MRPL46, JUN, DRG1, PRIM1, TAX1BP3, PEX3, NOLC1, EMC6, CDH1, ADAT2, YWHAH, SDE2, NDUFS5, FAIM, SPHK2, RPL37, NEMF, NARS1, FAF2, WDR33, RPL23A,
MRPL16, MAML1, DNAJA1, UQCC2, SMTN, SLC20A1, LUC7L3, GTF2H4, UQCC6, PITRM1, MRPS35, ZNF23, MBD3, FAM234B, ASAH2B, TOB2, SNRPD1, SEC62, EIF2B3, UNK, PYGL, PAF1, COQ5, TNFRSF10D, FAU,
LMAN1, AMZ2, TAF7, POLR3E, PNPT1, ZBED8, UBE2O, RPL32, CARS1, AANAT, UBR3, SRPK1, NFYB, DENND10, CWC22, CRCP, ATP5PO, ANKRD13C, COX8A, NGLY1, EIF3E, TRDMT1, RSL1D1, PRDX3, CASC3,
TTC4, RPL7A, MED22, BUB3, ASNS, SNRNP48, PDXDC1, PBRM1, GNL3, DSTYK, TSSK6, SAE1, NDUFA13, FTL, FAM222A, TRAPPC6B, RIDA, POP1, KCTD5, BOLA2, FAM3C, BTRC, RAB5C, PGM2L1, MTCH2

Factor: TAF3 (TATA-box binding protein associated factor 3)
